microRNA set: SNED1
Species: Homo sapiens
Database: miEAA, NPInter mature

microRNAs (13):
hsa-miR-1264, hsa-miR-1909-3p, hsa-miR-24-1-5p, hsa-miR-3145-3p, hsa-miR-371a-3p, hsa-miR-514a-3p, hsa-miR-514b-3p, hsa-miR-520d-3p, hsa-miR-524-3p, hsa-miR-542-3p, hsa-miR-570-3p, hsa-miR-608, hsa-miR-647
